# combined deficiency of vitamin K-dependent clotting factors 1

Organism: Xenopus tropicalis
Source: Alliance of Genome Resources disease annotations
Evidence codes: IEA electronic annotation

A hereditary combined deficiency of vitamin K-dependent clotting factors that has material basis in homozygous or compound heterozygous mutation in the GGCX gene on chromosome 2p11.2.

Associated genes (1):
- ggcx (gamma-glutamyl carboxylase): implicated via orthology, IEA based on GGCX (Hsa)

Identifier: DOID:0112173
Synonyms: Factors II, VII, IX, And X, Combined Deficiency Of; Familial Multiple Coagulation Factor Deficiency III; FMFD III; Glutamic Acid, Deficient Gamma-Carboxylation Of; MCFD3; Multiple Coagulation Factor Deficiency III
Parent terms: is a autosomal recessive disease; is a hereditary combined deficiency of vitamin K-dependent clotting factors
